Compound: Kinome_1993
Species: Homo sapiens
Database: DSigDB
Evidence: kinase inhibitor profiling, Roche panel

Targets (2):
- CSNK1D (casein kinase 1 delta): Ki 12.5893 nM
- MAPK14 (mitogen-activated protein kinase 14): Ki 0.125893 nM
